# antennal trichoid sensillum at4

Organism: Drosophila melanogaster
Source: FlyBase phenotype annotations (phenotypic class, or the anatomical structure affected)

Olfactory trichoid sensillum of antennal segment 3 that houses the dendrites of ORNs Or47b and Or88a, with a subset additionally housing an ORN Or65a dendrite (Grabe et al., 2016; Gonzales et al., 2021). There are more of these sensilla in males than females (Grabe et al, 2016).

Genes whose perturbation gives this phenotype (1):
- rn (rotund): rn<tod> (increased number) PMID:24268416; rn<tot> (increased number) PMID:24268416; rn<UAS.cSPa> PMID:24268416

Identifier: FBbt:00067010
Parent terms: is a trichoid sensillum of antennal segment 3
